# PMC7160301-Data Sheet 1.xlsx-Sup Table 9-Interaction Partners With Both APP And NRF1 NRF1

Organism: Homo sapiens
Source: Enrichr library Rummagene transcription factors
Set type: gene sets mined from supplementary tables of open-access papers
Resource: https://rummagene.com/

Genes (11):
TMEM175 YWHAZ ZNF2 THAP7 ZRSR2 ZRSR2P1 CSNK1G2 EIF4E HGS PIKFYVE PARP3

Study: PMC7160301
